Set: segment
Species: Homo sapiens
Database: Harmonizome dataset GeneRIF Biological Term Annotations
Description: One of the repeated divisions of the whole organism. (Experimental Factor Ontology, EFO_0000961)
Set type: biological term
Association: gene-biological term associations from literature-supported statements describing functions of genes
Measurement: association by literature curation

Genes (332):
ABCA4 ABCB1 ABCC1 ABCG2 ACTN4 ADAM10 ADAMTSL4 AGTR1 AGXT AJAP1 ALK AMBN APC APOA1 APOE AR ARAF ARL3 ASIC2 ASIP ATP7A AXIN1 B2M BAG1 BEST1
BMP10 BMP2 BMP5 BMPR1A BRAF BRCA1 BST2 C1QTNF5 C3 C5 C8A C8G CALM1 CAMP CAV1 CCHCR1 CCNT1 CD36 CD69 CDK9 CDY2A CEBPB CELF1 CETN2 CFTR
CHRDL1 CLCA2 CLCN1 CLU CNGB1 CNN1 CNP COCH COL3A1 COL4A1 COPS5 CRHR1 CRP CSNK2A1 CST3 CST8 CTNNB1 CTSL CXCL8 CYP1B1 DAB1 DAZAP1 DCN DES DLG1
DNAJA3 DNAJC19 DRD2 EDN1 EDNRA EDNRB EFEMP2 EFNA1 EGF EGFR EIF2S1 EIF4A1 EIF4G1 ELN EP300 EPHA3 EPYC ERG ERRFI1 ETS2 F10 F2R F8 FABP7 FGA
FGF19 FGF7 FGFR2 FN1 FOXC1 FOXE3 FUBP1 GABRE GABRR1 GAK GDF15 GHRL GHSR GJA1 GJA5 GJC1 GLRA1 GNAQ GP6 GPAA1 GSDMB GSK3B GSTP1 HAND2 HBB
HCN2 HCN4 HDGFL1 HEXIM1 HLA-A HLA-DQB1 HLA-G HMBS HMOX1 HNRNPDL HPSE HSFY1 HTR4 HTT HVCN1 HYDIN IAPP ICAM1 IGH IGLC1 IL13 IL15 IL17A IL1B IL2RB
IL6 INHBB INS INSR ITGB1 ITGB2 ITGB3 ITGB4 JUN KCNA1 KCNA5 KCNH1 KCNH2 KCNMA1 KCNN4 KCNQ1 KCTD7 KERA KMT2E LAMA1 LAT LCK LCN2 LHCGR LMNA
LMTK2 LNX1 LRRK2 LUM MAF MAPT MARCO MAZ MB MBP MC1R MCHR1 MCM7 MCM8 MFRP MIF MIR124-1 MIR124-2 MIR124-3 MLANA MLH1 MMP2 MMUT MPDZ MSX1
MYCN MYOC MYP3 NF1 NF2 NFKB1 NGB NKRF NPY2R ODAM OLFM3 OLR1 ORAI1 OXR1 OXT OXTR P2RX2 P2RX7 PAPPA PAX6 PCSK9 PDE4DIP PDGFRB PECAM1 PGR
PINK1 PITX2 PITX3 PKN2 PLAAT4 PLCB3 PLG PLK2 PLOD1 PLP1 PMP22 POLL POU1F1 PPL PPP2CB PPP3CC PRNP PROP1 PTGER3 PTGFR PTGS1 PTGS2 PTH1R PTPN22 PTPRC
RASSF1 RDH8 RET RHBG RHD RHOA RNASE2 ROBO2 RP2 RPL35 RPL7 RTN1 RTN4 RUNX1 RUNX1T1 S100A7 SAP30 SATB1 SCN1A SCN2A SCN4A SCN9A SCNN1A SELE SFTPC
SHOX SLC10A2 SLC14A2 SLC15A1 SLC19A3 SLC23A2 SLC26A5 SLC4A1 SLC4A4 SLC4A7 SLC5A5 SLC67A1-AS SLC6A4 SLC9A1 SNCA SNCB SOS1 SP1 SPESP1 SRPK1 SRSF1 STIM1 TAP1 TAP2 TAS2R1
TBXA2R TFAP2B TG TGFB2 TGFBI TGFBR1 TLR4 TNFRSF10C TNFRSF10D TNNI3 TRAF1 TRD TRIM3 TRIM41 TRPM2 TRPM8 TRPV1 TTN UGT1A10 UGT1A9 UMOD USH1G UTS2 VCAM1 VCAN
VEGFA VIP VSNL1 XPC YY1 ZFP36 ZFYVE9
